# glycerol biosynthetic process

Organism: Saccharomyces cerevisiae S288C
Source: Gene Ontology annotations
Aspect: biological process
Evidence codes: IBA biological aspect of ancestor; IEA electronic annotation; IMP mutant phenotype; RCA reviewed computational analysis

The chemical reactions and pathways resulting in the formation of glycerol, 1,2,3-propanetriol, a sweet, hygroscopic, viscous liquid, widely distributed in nature as a constituent of many lipids.

Genes annotated directly (4):
- GPD1 (glycerol-3-phosphate dehydrogenase (NAD(+)) GPD1): involved in, RCA
- GPP1 (glycerol-1-phosphatase GPP1): involved in, IMP PMID:11058591; IBA; IEA; RCA
- YIG1 (Yig1p): involved in, IMP PMID:16358322
- GPP2 (glycerol-1-phosphatase GPP2): involved in, IMP PMID:11058591; IBA; IEA; RCA

Identifier: GO:0006114
Synonyms: glycerol anabolism; glycerol biosynthesis; glycerol formation; glycerol synthesis
Parent terms: is a glycerol metabolic process; is a alditol biosynthetic process
